AKAP2
Homo sapiens, miEAA, NPInter mature

microRNAs (59):
- hsa-miR-129-5p
- hsa-miR-4276
- hsa-miR-3138
- hsa-miR-548p
- hsa-miR-630
- hsa-miR-296-3p
- hsa-miR-4325
- hsa-miR-587
- hsa-miR-199b-3p
- hsa-miR-504-5p
- hsa-miR-4252
- hsa-miR-188-3p
- hsa-miR-513c-5p
- hsa-miR-103a-2-5p
- hsa-miR-1255b-5p
- hsa-miR-576-3p
- hsa-miR-424-3p
- hsa-miR-186-3p
- hsa-miR-34a-3p
- hsa-miR-382-3p
- hsa-miR-137-3p
- hsa-miR-6807-3p
- hsa-miR-107
- hsa-miR-10b-3p
- hsa-miR-545-3p
- hsa-miR-222-3p
- hsa-miR-149-3p
- hsa-miR-26a-2-3p
- hsa-miR-217-5p
- hsa-miR-10a-3p
- hsa-miR-195-3p
- hsa-miR-16-2-3p
- hsa-miR-429
- hsa-miR-1255a
- hsa-miR-199a-3p
- hsa-miR-513a-3p
- hsa-miR-3129-5p
- hsa-miR-449b-3p
- hsa-miR-6866-3p
- hsa-miR-26a-1-3p
- hsa-miR-1244
- hsa-miR-211-5p
- hsa-miR-483-3p
- hsa-miR-640
- hsa-miR-423-3p
- hsa-miR-4306
- hsa-miR-16-1-3p
- hsa-miR-185-3p
- hsa-miR-335-3p
- hsa-miR-200b-3p
- hsa-miR-596
- hsa-miR-548o-3p
- hsa-miR-769-3p
- hsa-miR-125b-5p
- hsa-miR-200c-3p
- hsa-miR-651-5p
- hsa-miR-204-5p
- hsa-miR-758-3p
- hsa-miR-365a-3p
